Gene set: Fibrocartilage Chondrocyte Articular Cartilage Human
Species: Homo sapiens
Database: Enrichr library CellMarker 2024
Set type: marker genes of a cell type
Resource: http://bio-bigdata.hrbmu.edu.cn/CellMarker/

Genes (111):
CADM1 TCF4 MARCKS ATP5MC2 CLEC11A SULF1 TMSB4X PDLIM2 CERCAM VAMP5 LRRC15 ECM1 UACA HIGD2A RSU1 PDGFRA BLOC1S1 IFITM2 CYB5A ZFP36L1 SRPX PRSS23 COL1A1 COL4A2 SLIT1
MXRA8 OLFML2B MGST3 NDUFS8 COL18A1 POSTN CAVIN3 COL6A3 RAB31 CRABP2 OLFML3 LY6E AHNAK TMEM119 COL14A1 PDGFRB LEPROT AHR TPM1 IGFBP7 COL5A1 ATOX1 SPRY1 IFI27 IGFBP6
HCFC1R1 FBN1 GNG11 DRAP1 LGALS3BP PDGFRL COL1A2 NOTCH3 EPHX1 ESD SFXN3 THY1 ATP5PD FKBP1A IFI16 TGFBI BBLN TRAPPC1 S100A4 GSTK1 AQP1 SERPINH1 EHD2 SELENOW CCN5
ANPEP PHPT1 SPARCL1 HES1 PSME1 COL4A1 ATP5ME TCEAL9 PLTP IFI6 MYL9 SERPINF1 MMP2 PLEC TMEM50A PPIC GPNMB ID1 ZFP36L2 IGFBP5 TCEAL8 DKK3 ID3 LAMA4 PRRX1
SCP2 DPYSL2 PTN ANGPTL1 EBF1 APOBEC3C ISCU DPT CDH13 RAB13 CXCL12
